dilated cardiomyopathy 3B
Rattus norvegicus, Rat Genome Database disease ontology annotations

A dilated cardiomyopathy that has material basis in mutation in the dystrophin (DMD) gene encoding dystrophin on chromosome Xp21.

Identifier: DOID:0110461
Synonyms: CARDIOMYOPATHY, DILATED, X-LINKED; CMD3B; DMD-associated dilated cardiomyopathy; DMD-related dilated cardiomyopathy; XLCM; X-LINKED CARDIOMYOPATHIES
Parent terms: is a X-linked monogenic disease; is a dilated cardiomyopathy
Evidence codes: ISO sequence orthology

Genes annotated directly (2):
- Lama4 (laminin subunit alpha 4): ISO from ClinVar PMID:25741868
- Dmd (dystrophin): ISO from OMIM; ISO from ClinVar PMID:11710958
